Poirier-Bienvenu neurodevelopmental syndrome
Homo sapiens, GenCC gene-disease validity submissions

Identifier: MONDO:0032889

Genes (1):
- CSNK2B (casein kinase 2 beta): definitive (autosomal dominant, Ambry Genetics); definitive (autosomal dominant, ClinGen) PMID:10658642 PMID:12396231; definitive (autosomal dominant, Illumina) PMID:10658642 PMID:12396231; strong (autosomal dominant, Labcorp Genetics (formerly Invitae)) PMID:28585349 PMID:28762608; 2 more
